Organism: Mus musculus
Source: Mouse Genome Informatics, Mammalian Phenotype annotations of single-gene genotypes

Genes whose perturbation gives this phenotype (9):
- Arb2a (ARB2 cotranscriptional regulator A): Arb2a<Tg(Tyr)TpNpin>/Arb2a<Tg(Tyr)TpNpin> PMID:29311329
- Sh2d3c (SH2 domain containing 3C): Sh2d3c<tm1.1Ebp>/Sh2d3c<tm1.1Ebp> PMID:20881139
- Kifbp (kinesin family binding protein): Kifbp<em1Hmy>/Kifbp<em1Hmy> PMID:29192291; Kifbp<em2Hmy>/Kifbp<em2Hmy> PMID:29192291
- Chmp1a (charged multivesicular body protein 1A): Chmp1a<Gt(XC472)Byg>/Chmp1a<Gt(XC472)Byg> PMID:30044992
- Chd7 (chromodomain helicase DNA binding protein 7): Chd7<Whi>/Chd7<+> PMID:19809474; Chd7<Gt(S20-7E1)Sor>/Chd7<+> PMID:19279158
- Nosip (nitric oxide synthase interacting protein): Nosip<Gt(OST138992)Lex>/Nosip<Gt(OST138992)Lex> PMID:25546391
- Hesx1 (homeobox gene expressed in ES cells): Hesx1<tm1Icar>/Hesx1<tm1Icar> PMID:9620767
- Wdr11 (WD repeat domain 11): Wdr11<Gt(Ayu21-KBW205)Imeg>/Wdr11<Gt(Ayu21-KBW205)Imeg> PMID:29263200
- Tbr1 (T-box brain transcription factor 1): Tbr1<tm1Jlr>/Tbr1<tm1Jlr> PMID:9883721

Phenotype: olfactory bulb hypoplasia
decrease in the number of normal cells in normal arrangement in the olfactory bulb, typically resulting in decreased size
Identifier: MP:0010059
Synonyms: hypoplastic olfactory bulb
Parent terms: is a small olfactory bulb
